# UDP-N-acetylglucosamine-dolichyl-phosphate N-acetylglucosaminephosphotransferase activity

Organism: Caenorhabditis elegans
Source: Gene Ontology annotations
Aspect: molecular function
Evidence codes: IBA biological aspect of ancestor; IEA electronic annotation

Catalysis of the reaction: UDP-N-acetyl-D-glucosamine + dolichyl phosphate = UMP + N-acetyl-D-glucosaminyl-diphosphodolichol.

Genes annotated directly (1):
- algn-7 (UDP-N-acetylglucosamine--dolichyl-phosphate N-acetylglucosaminephosphotransferase): enables, IEA; IBA

Identifier: GO:0003975
Synonyms: UDP-N-acetylglucosamine-dolichyl-phosphate N-acetylglucosamine-1-phosphate transferase activity
Parent terms: is a phosphotransferase activity, for other substituted phosphate groups
